microRNA set: AC098973.1
Species: Homo sapiens
Database: miEAA, NPInter precursor

microRNAs (3):
- hsa-mir-411
- hsa-mir-98
- hsa-mir-196a-2
